# negative regulation of neuron apoptotic process

Organism: Homo sapiens
Source: Harmonizome dataset GO Biological Process Annotations 2025
Set type: biological process
Association: gene-biological process associations from curated gene annotations
Measurement: association by literature curation

Any process that stops, prevents, or reduces the frequency, rate or extent of cell death by apoptotic process in neurons. (Gene Ontology, GO_0043524)

Genes (82):
MDK NRBP2 SOD1 TGFB3 SYNGAP1 SNX6 TYRO3 ATF4 ERBB3 CX3CL1 WFS1 FGF20 PYCR1 HIF1A VEGFB NTF3 HTRA2 SIX4 RETREG1 FZD9 CNTFR PTPRZ1 PRKCG SOD2 KDM2B
CRLF1 CX3CR1 MEF2C CNTF PTK2B PARK7 TOX3 NFATC4 NONO NDNF ZPR1 NTRK1 NGF VSTM2L CLU AGAP2 MAG NTRK2 UNC5B PLA2G3 CITED1 PRKN KIF14 PPARGC1A PINK1
TMBIM1 FAIM2 F2R FOXB1 SIX1 LIG4 CPEB4 CCL2 FBXO7 BDNF GDNF GRINA SET SEMA3E ADAM8 PPT1 HSPG2 ISL1 BCL2 IL6ST MT3 NTF4 PRKCI IL27RA CLN3
GRN CLCF1 NAIP MSH2 POU4F1 ARMCX5-GPRASP2 LGMN

Link: http://amigo.geneontology.org/amigo/term/GO:0043524
